GO term: regulation of growth
Species: Gallus gallus
Database: Gene Ontology annotations
Description: Any process that modulates the frequency, rate or extent of the growth of all or part of an organism so that it occurs at its proper speed, either globally or in a specific part of the organism's development.
Identifier: GO:0040008
Parent terms: is a regulation of biological process
Regulates: regulates growth
Child terms with annotated genes: regulation of cell growth (141); cell competition in a multicellular organism (1); regulation of growth rate (1); negative regulation of growth (75); positive regulation of growth (91); regulation of developmental growth (93)
Aspect: biological process
Evidence codes: IEA electronic annotation; NAS non-traceable author statement

Genes annotated directly (2):
- MSTN (myostatin): involved in, NAS PMID:16870219
- TGFB2 (transforming growth factor beta 2): involved in, NAS PMID:16870219

Genes annotated directly: involved in, IEA (5):
GAP43, GHRHR-LR, DLL1, LOC771308, SOCS6

Further genes annotated to more specific terms (189):
A0A8V0YDX6, A0A8V0ZS95, ABHD17A, ABL1, ACACB, ACVR1B, ADAM10, ADAM17, AGR2, AGRN, ATAD3B, BAP1, BCL6, BMP10, BMPR1A, BMPR2, BRAT1, BRCA1, CAPN3, CCN3, CD36, CDC42, CDH2, CDHR2, CDKN1B,
CDKN2AIP, CEP43, CGRRF1, CPNE9, CRLF3, CTTN, DCAF1, DCBLD2, DCSTAMP, DCUN1D3, DCUN1D5, DDX49, DIP2B, DNAJB2, DSCAM, DUSP10, EFNA5, EGFR, EIF4G1, EIF4G2, ENPP1, EPHA7, ERBB2, ERBB4, EXOSC2,
FAM107A, FBP1, FHL1, FRZB, FTO, GAS1, GHR, GHRHR, GHSR, GLI1, GOLGA4, HDGFRP2, HNF4A, HYAL1, HYAL2, IGF1, IGF2, IGFBP5, IGFBP7, IHH, ING4, INHBA, INO80, INSR, IP6K2,
ISLR, ISLR2, ITSN2, JADE1, JUP, KAZALD1, KIF14, KLHL22, LAMTOR1, LATS1, LATS2, LGI1, LIN7C, LOC101748755, LOC769726, MAD2L2, MAP2, MAP3K13, MAPK3, MINAR1, MSX1, MTOR, MTPN, MUL1, MUSK,
MYCBP2, MYL2, MYOZ1, NAIF1, NME6, NOG, NOTCH1, NTN1, NTRK2, NUBP1, OLFM1, OSGIN1, OSGIN2, OSTN, OVOB, P83145, PABIR1, PARK2, PDZD11, PIM1, PLCB1, PLXNA4, POU4F2, PPM1F, PPP1R19B,
PPT1, PROX1, PSMD10, PTCH2, PTHLH, PTPRS, RACK1, RASAL1, RB1, RBBP7, RBPJ, RFTN1, RIMS1, ROS1, RPTOR, SDCBP, SEMA3G, SEMA4D, SEMA7A, SESN1, SESN2, SFN, SFRP1, SFRP2, SH3PXD2B,
SIN3A, SIX5, SLC25A33, SLC6A4, SLIT2, SLIT3, SMARCA2, SMARCA4, SMO, ST7L, STAT3, STK11, SUPV3L1, SYT17, SYT4, TBX2, TBX20, TBX5, TNC, TRIM32, TRPV2, TWF2, ULK1, ULK2, URI1,
VGLL4, VIL1, VIM, WFDC1, WFS1, WT1, WWC1, WWC2, WWC3, YAP1, ZFPM2, ZFYVE27, ZNF639, ZPR1
